negative regulation of mini excitatory postsynaptic potential (GO:0061886)
Mus musculus, miEAA, GO Annotations mature

microRNAs (1):
- mmu-miR-30b-5p
